# GOBP_REGULATION_OF_CELL_SHAPE

Organism: Mus musculus
Source: MSigDB 2026.2.Mm, GO biological process

regulation of cell shape

Members (130):
- Aldoa (aldolase A, fructose-bisphosphate)
- Anxa1 (annexin A1)
- Anxa7 (annexin A7)
- Arap1 (ArfGAP with RhoGAP domain, ankyrin repeat and PH domain 1)
- Arap3 (ArfGAP with RhoGAP domain, ankyrin repeat and PH domain 3)
- Arhgap15 (Rho GTPase activating protein 15)
- Arhgap18 (Rho GTPase activating protein 18)
- Arhgap35 (Rho GTPase activating protein 35)
- Arhgdia (Rho GDP dissociation inhibitor alpha)
- Arhgef18 (Rho/Rac guanine nucleotide exchange factor 18)
- Baiap2 (brain-specific angiogenesis inhibitor 1-associated protein 2)
- Bambi (BMP and activin membrane-bound inhibitor)
- Brwd1 (bromodomain and WD repeat domain containing 1)
- Brwd3 (bromodomain and WD repeat domain containing 3)
- Ccl11 (C-C motif chemokine ligand 11)
- Ccl2 (C-C motif chemokine ligand 2)
- Ccl24 (C-C motif chemokine ligand 24)
- Ccl3 (C-C motif chemokine ligand 3)
- Ccl7 (C-C motif chemokine ligand 7)
- Cdc42ep1 (CDC42 effector protein 1)
- Cdc42ep2 (CDC42 effector protein 2)
- Cdc42ep3 (CDC42 effector protein 3)
- Cdc42ep4 (CDC42 effector protein 4)
- Cdc42ep5 (CDC42 effector protein 5)
- Cdc42se1 (CDC42 small effector 1)
- Cfap410 (cilia and flagella associated protein 410)
- Cfdp1 (craniofacial development protein 1)
- Cfl1 (cofilin 1, non-muscle)
- Coch (cochlin)
- Coro1a (coronin, actin binding protein 1A)
- Crk (Crk proto-oncogene, adaptor protein)
- Csf1r (colony stimulating factor 1 receptor)
- Dapk3 (death-associated protein kinase 3)
- Diaph1 (diaphanous related formin 1)
- Dlg1 (discs large MAGUK scaffold protein 1)
- Dmtn (dematin actin binding protein)
- Dnmbp (dynamin binding protein)
- Epb41 (erythrocyte membrane protein band 4.1)
- Epb41l2 (erythrocyte membrane protein band 4.1 like 2)
- Epb41l3 (erythrocyte membrane protein band 4.1 like 3)
- Eps8 (EGFR pathway substrate 8)
- Ermn (ermin, ERM-like protein)
- Ezr (ezrin)
- F11r (F11 receptor)
- F2 (coagulation factor II)
- Fam171a1 (family with sequence similarity 171, member A1)
- Fes (Fes proto-oncogene, tyrosine kinase)
- Fgd1 (FYVE, RhoGEF and PH domain containing 1)
- Fgd4 (FYVE, RhoGEF and PH domain containing 4)
- Fgr (FGR proto-oncogene, Src family tyrosine kinase)
- Fmnl1 (formin-like 1)
- Fmnl3 (formin-like 3)
- Fyn (Fyn proto-oncogene, Src family tyrosine kinase)
- Gas7 (growth arrest specific 7)
- Gm14137 (predicted gene 14137)
- Gna12 (guanine nucleotide binding protein, alpha 12)
- Gna13 (guanine nucleotide binding protein, alpha 13)
- Hck (Hck proto-oncogene, Src family tyrosine kinase)
- Hexb (hexosaminidase B)
- Hpn (hepsin)
- Icam1 (intercellular adhesion molecule 1)
- Il6 (interleukin 6)
- Kdr (kinase insert domain protein receptor)
- Kif3a (kinesin family member 3A)
- Kit (Kit proto-oncogene receptor tyrosine kinase)
- Limd1 (LIM domains containing 1)
- Lpar1 (lysophosphatidic acid receptor 1)
- Marcks (myristoylated alanine rich protein kinase C substrate)
- Mark2 (MAP/microtubule affinity regulating kinase 2)
- Mkln1 (muskelin 1, intracellular mediator containing kelch motifs)
- Msn (moesin)
- Myh10 (myosin, heavy polypeptide 10, non-muscle)
- Myh14 (myosin, heavy polypeptide 14)
- Myh9 (myosin, heavy polypeptide 9, non-muscle)
- Myl12b (myosin, light chain 12B, regulatory)
- Myo10 (myosin X)
- Nf2 (neurofibromin 2)
- Nherf1 (NHERF family PDZ scaffold protein 1)
- P2ry1 (purinergic receptor P2Y, G-protein coupled 1)
- Pakap (paralemmin A kinase anchor protein)
- Palm (paralemmin)
- Palm3 (paralemmin 3)
- Palmd (palmdelphin)
- Parva (parvin, alpha)
- Parvb (parvin, beta)
- Parvg (parvin, gamma)
- Plekho1 (pleckstrin homology domain containing O1)
- Plxnb1 (plexin B1)
- Plxnb2 (plexin B2)
- Plxnb3 (plexin B3)
- Plxnc1 (plexin C1)
- Plxnd1 (plexin D1)
- Popdc1 (popeye domain cAMP effector 1)
- Prag1 (PEAK1 related kinase activating pseudokinase 1)
- Prpf40a (pre-mRNA processing factor 40A)
- Ptk2 (PTK2 protein tyrosine kinase 2)
- Ptk2b (PTK2 protein tyrosine kinase 2 beta)
- Ptn (pleiotrophin)
- Pxn (paxillin)
- Rac1 (Rac family small GTPase 1)
- Rac2 (Rac family small GTPase 2)
- Rac3 (Rac family small GTPase 3)
- Rdx (radixin)
- Rhobtb1 (Rho-related BTB domain containing 1)
- Rhobtb2 (Rho-related BTB domain containing 2)
- Rhog (ras homolog family member G)
- Rhoj (ras homolog family member J)
- Rhoq (ras homolog family member Q)
- Rhou (ras homolog family member U)
- S100b (S100 protein, beta polypeptide, neural)
- Sema3e (sema domain, immunoglobulin domain (Ig), short basic domain, secreted, (semaphorin) 3E)
- Sema4a (sema domain, immunoglobulin domain (Ig), transmembrane domain (TM) and short cytoplasmic domain, (semaphorin) 4A)
- Sema4d (sema domain, immunoglobulin domain (Ig), transmembrane domain (TM) and short cytoplasmic domain, (semaphorin) 4D)
- Septin7 (septin 7)
- Sh3kbp1 (SH3-domain kinase binding protein 1)
- Shroom3 (shroom family member 3)
- Sprr1b (small proline-rich protein 1B)
- Sprr2a1 (small proline-rich protein 2A1)
- Spta1 (spectrin alpha, erythrocytic 1)
- Strip2 (striatin interacting protein 2)
- Syne3 (spectrin repeat containing, nuclear envelope family member 3)
- Taok2 (TAO kinase 2)
- Tbccd1 (TBCC domain containing 1)
- Tpm1 (tropomyosin 1, alpha)
- Vegfa (vascular endothelial growth factor A)
- Vil1 (villin 1)
- Wasf3 (WASP family, member 3)
- Wdpcp (WD repeat containing planar cell polarity effector)
- Ypel4 (yippee like 4)
- Zmpste24 (zinc metallopeptidase, STE24)

Exact source: GO:0008360
